Organism: Homo sapiens
Source: Enrichr library DisGeNET
Set type: genes associated with a disease
Resource: https://www.disgenet.org

Genes (99):
MT-CO3 MT-ND2 NDUFB11 RPL35 SLC19A2 RPS27 CREBBP DES CASR HFE RRAS RPL26 RPL27 MT-ND4 ELN SCNN1G RASA2 MT-ATP6 MT-ND5 KRAS CPT1A PCCA HRAS MT-ND6 MT-ND4L
SCNN1B PCCB RPS24 MYH7 MT-ND1 RPS17 RPS19 PHOX2B RPL18 GTPBP3 MT-TL1 RPS10 GPX4 EP300 BRAF RAF1 RPS28 TTR TNXB SLC40A1 TRPM4 ERCC8 PHYH NRAS GPC3
A2ML1 PEX1 GPC4 ERCC6 LMNA MT-CYB PEX6 KAT6B MT-TK RPS26 TTN MT-TE GNA11 HMBS SOS1 RPL11 FHL1 TSR2 SYNE2 SCN1B SOS2 RPS7 RPS29 LZTR1 COX7B
TMEM70 PEX7 RPL15 LARS2 CAV3 PTPN11 LAMP2 GATA1 GLA HCCS POLG2 RPL5 RIT1 DMD NKX2-5 RPL35A MYLK2 MTO1 CPT2 MYH6 TAFAZZIN HJV FOXC2 SCN5A

Gene list: Abnormal heart beat
